Therapeutic Target Database, literature-reported target

Drugs by highest clinical status
Investigative: octanol (inhibitor)

Function: One gap junction consists of a cluster of closely packed pairs of transmembrane channels, the connexons, through which materials of low MW diffuse from one cell to a neighboring cell.
Class: Gap junction-forming connexin
Synonyms: Connexin-40.1; CX40.1
Gene: GJD4
Target: Gap junction delta-4 protein (Cx40.1)
